16423987-SuppTable3a
Homo sapiens, Harmonizome dataset GeneSigDB Published Gene Signatures

Study: PMID:16423987
Link: http://genesigdb.org/genesigdb/signaturedetail.jsp?signatureId=16423987-SuppTable3a
Set type: PubMedID
Association: gene-PubMedID associations by PubMedID of publication reporting gene signature
Measurement: association by data aggregation

Genes (21):
DOK1, ELF4, FKBP8, FLI1, INPP4A, INPP5A, IRS2, JUNB, MECOM, MPL, MTMR11, NF1, NOTCH1, PLD3, PRDX2, RXRA, SOCS2, TIE1, TP53, TXNIP, ZBTB16
